Organism: Homo sapiens
Source: miEAA, NPInter mature

microRNAs (6):
- hsa-miR-151a-3p
- hsa-miR-136-3p
- hsa-miR-1298-5p
- hsa-miR-205-5p
- hsa-miR-382-5p
- hsa-miR-151b

microRNA set: NONHSAG043335
